# PATZ1 (POZ/BTB and AT hook containing zinc finger 1)

Organism: Homo sapiens
Source: ChEA3 tissue library, skin
Content: genes co-expressed with the factor in samples of this tissue

Co-expressed genes (300):
CBX2, MARCKSL1, TMEM121B, KCNQ2, ZBTB12, BRSK2, COL2A1, IGFBPL1, SALL2, SMO, CCDC177, RHBDL3, RCOR2, TUBB2B, CRMP1, SHD, FGFBP3, FIGNL2, IGF2BP1, BTBD17, TMEM151B, MEX3A, PPM1E, CRABP1, IGDCC3,
ILF3, EFNA2, WSCD1, RP11-364B14.3, NXPH1, SEPTIN3, PODXL2, LRRC4B, TOX3, PHF21B, FAM131B, CAMKV, NLGN3, PDZD4, EHMT2, SOX3, LMNB1, NXPH2, CACNG7, ZNF423, BCL9, HIC2, SPSB4, SMARCD1, CELSR3,
CRB2, MSI1, TEAD2, NKAIN1, FAM171A2, MAGEL2, SEMA5B, KIF5C, TRIM28, NASP, PLCH1, CTXN1, CENPV, KLHL23, TRIM24, PEG10, PARP1, ZNF48, LLGL1, CRISPLD1, PLPPR3, ADD2, LRRN1, TIMELESS, TCF3,
MCM2, B4GALNT4, PTPRD, PFAS, CTNND2, NES, LRIG1, SPINDOC, CKB, TMEM178B, CACNG5, MYH10, ASB12, PROM1, MACROH2A2, PDE9A, CENPVL1, RP11-141O19.1, SMARCB1, ZIC2, NONO, RP11-216N14.5, HRH3, MDK, LIN28B,
MMD2, ORC1, MCM7, NIPSNAP1, LIG1, NUP210, NCAN, TENM3, PRTG, ENHO, SMARCA4, PLCG1, EN2, LAPTM4B, POU3F4, FXYD6, MCM3, GBX2, ZMYM3, PRR36, GAL3ST3, CHST10, PTPRZ1, MSH2, TRAPPC13P1,
DPYSL5, CALB1, CDC25A, ISYNA1, CERS1, LINGO1, APC2, RAC3, PELP1, SEPHS1, TTBK1, SOX2, KDM1A, TMEM132B, POU3F2, HDAC2, GDF1, BSN, KLHDC8A, KLHL14, DPYSL4, KCNH8, MCM5, SOX1, PSIP1,
GPR19, NEUROG2, KIF1A, ENTREP2, STMN3, GPC4, OGDHL, ZIC5, NKAIN4, AKAP1, KHSRP, ADCYAP1R1, ACVR2B, PBX2, TMEM198, SCRT1, DCAF15, PRMT1, RBPMS2, ARVCF, CPNE4, MSH6, RBM38, IGF2BP3, WDR6,
RIMS4, SALL4, UNG, ST8SIA2, ZDHHC22, CELF3, SCAMP5, ANP32A, TMSB15A, ZIC3, ARID3B, KIRREL2, TMEM200C, GAP43, HNRNPAB, CNIH2, ZSCAN1, LRRTM3, SNRNP200, PURG, CBS, BRSK1, CNTFR, ZNF496, C16orf96,
HES3, LRRC55, RPRML, COL26A1, TMEFF1, UNC119B, HCFC1, CCAR2, SOX11, KCNC1, MGAT3, LPCAT1, TRIM71, KLHL25, NECAB2, TTYH1, ANKRD13B, PARD6A, LRRC3B, GALP, DBN1, MTA1, PVALB, PAICS, CHRNB2,
POLD1, ADGRL2, SNRPA, VRTN, JPH3, MCRIP2P1, SLC29A1, ALPL, EFNB3, DTX4, RRP1B, RP1-161N10.1, SUPT16H, GALNT17, MCM4, UNC13A, EPHA7, PODXL, MPP2, KIFC1, HNRNPUP1, CNTNAP2, POU3F3, GREB1, UBE2O,
HPCAL4, BOD1, FBXL19, NUDT10, ANKRD63, RGS8, MAPK8IP1, SYT1, HIP1, GFOD3P, KLHL4, CNNM3, RAB15, ST6GALNAC5, CHAF1A, GLDC, SYT3, ZSCAN10, MSX2P1, PPM1G, PTBP1, MDC1, MAZ, SMOC1, NLGN4X,
RPRM, PCDH8, SMARCC1, AIF1L, DKKL1, PHC1P1, DHRS13, TAFA4, RCC2, SSRP1, IL17RD, DIPK1B, SYT6, RGMA, RFX4, CRYGD, MSANTD3-TMEFF1, CYP26A1, EFCC1, TTLL4, DHX9, GPRC5B, MCM6, CECR2, ILDR2
